Compound: ATAGABALIN
Species: Homo sapiens
Database: Probes & Drugs

Targets (26):
- CACNA1A (calcium voltage-gated channel subunit alpha1 A): modulator; drug target
- CACNA1B (calcium voltage-gated channel subunit alpha1 B): modulator; drug target
- CACNA1C (calcium voltage-gated channel subunit alpha1 C): modulator; drug target
- CACNA1D (calcium voltage-gated channel subunit alpha1 D): modulator; drug target
- CACNA1E (calcium voltage-gated channel subunit alpha1 E): modulator; drug target
- CACNA1F (calcium voltage-gated channel subunit alpha1 F): modulator; drug target
- CACNA1G (calcium voltage-gated channel subunit alpha1 G): modulator; drug target
- CACNA1H (calcium voltage-gated channel subunit alpha1 H): modulator; drug target
- CACNA1I (calcium voltage-gated channel subunit alpha1 I): modulator; drug target
- CACNA1S (calcium voltage-gated channel subunit alpha1 S): modulator; drug target
- CACNA2D1 (calcium voltage-gated channel auxiliary subunit alpha2delta 1): modulator; drug target
- CACNA2D2 (calcium voltage-gated channel auxiliary subunit alpha2delta 2): modulator; drug target
- CACNA2D3 (calcium voltage-gated channel auxiliary subunit alpha2delta 3): modulator; drug target
- CACNA2D4 (calcium voltage-gated channel auxiliary subunit alpha2delta 4): modulator; drug target
- CACNB1 (calcium voltage-gated channel auxiliary subunit beta 1): modulator; drug target
- CACNB2 (calcium voltage-gated channel auxiliary subunit beta 2): modulator; drug target
- CACNB3 (calcium voltage-gated channel auxiliary subunit beta 3): modulator; drug target
- CACNB4 (calcium voltage-gated channel auxiliary subunit beta 4): modulator; drug target
- CACNG1 (calcium voltage-gated channel auxiliary subunit gamma 1): modulator; drug target
- CACNG2 (calcium voltage-gated channel auxiliary subunit gamma 2): modulator; drug target
- CACNG3 (calcium voltage-gated channel auxiliary subunit gamma 3): modulator; drug target
- CACNG4 (calcium voltage-gated channel auxiliary subunit gamma 4): modulator; drug target
- CACNG5 (calcium voltage-gated channel auxiliary subunit gamma 5): modulator; drug target
- CACNG6 (calcium voltage-gated channel auxiliary subunit gamma 6): modulator; drug target
- CACNG7 (calcium voltage-gated channel auxiliary subunit gamma 7): modulator; drug target
- CACNG8 (calcium voltage-gated channel auxiliary subunit gamma 8): modulator; drug target
